Organism: Rattus norvegicus
Source: NCI-Nature Pathway Interaction Database, Enrichment Map gene sets
Note: members projected from human orthologs

Genes (43):
- Acap1 (ArfGAP with coiled-coil, ankyrin repeat and PH domains 1)
- Adrb2 (adrenoceptor beta 2)
- Agtr1a (angiotensin II receptor, type 1a)
- Arf6 (ARF GTPase 6)
- Asap2 (ArfGAP with SH3 domain, ankyrin repeat and PH domain 2)
- Avpr2 (arginine vasopressin receptor 2)
- Bin1 (bridging integrator 1)
- Cdh1 (cadherin 1)
- Cltc (clathrin heavy chain)
- Ctnna1 (catenin alpha 1)
- Ctnnb1 (catenin beta 1)
- Ctnnd1 (catenin delta 1)
- Dnm2 (dynamin 2)
- Exoc2 (exocyst complex component 2)
- Exoc3 (exocyst complex component 3)
- Exoc5 (exocyst complex component 5)
- Exoc6 (exocyst complex component 6)
- Exoc7 (exocyst complex component 7)
- Ins2 (insulin 2)
- Itga1 (integrin subunit alpha 1)
- Itga11 (integrin subunit alpha 11)
- Itga2 (integrin subunit alpha 2)
- Itga3 (integrin subunit alpha 3)
- Itga4 (integrin subunit alpha 4)
- Itga5 (integrin subunit alpha 5)
- Itga6 (integrin subunit alpha 6)
- Itga7 (integrin subunit alpha 7)
- Itga8 (integrin subunit alpha 8)
- Itga9 (integrin subunit alpha 9)
- Itgav (integrin subunit alpha V)
- Itgb1 (integrin subunit beta 1)
- Klc1 (kinesin light chain 1)
- Mapk8ip3 (mitogen-activated protein kinase 8 interacting protein 3)
- Nme1 (NME/NM23 nucleoside diphosphate kinase 1)
- Pip5k1c (phosphatidylinositol-4-phosphate 5-kinase type 1 gamma)
- Pld1 (phospholipase D1)
- Pld2 (phospholipase D2)
- Rala (RAS like proto-oncogene A)
- Scamp2 (secretory carrier membrane protein 2)
- Slc2a4 (solute carrier family 2 member 4)
- Spag9 (sperm associated antigen 9)
- Tshr (thyroid stimulating hormone receptor)
- Vamp3 (vesicle-associated membrane protein 3)

Pathway: Arf6 trafficking events
